Organism: Homo sapiens
Source: Harmonizome dataset CCLE Cell Line Gene CNV Profiles
Set type: cell line
Association: gene-cell line associations by copy number variation of gene across cell lines
Measurement: copy number variation by microarray

High copy number (19):
- OR2Z1 (olfactory receptor family 2 subfamily Z member 1)
- MIR4492 (microRNA 4492)
- UPK2 (uroplakin 2)
- CXCR5 (C-X-C motif chemokine receptor 5)
- BCL9L (BCL9 like)
- PRR34 (PRR34 long non-coding RNA)
- PRR34-AS1 (PRR34 antisense RNA 1)
- LOC730668 (dynein heavy chain -like pseudogene)
- GOLGA6L9 (golgin A6 family like 9)
- RPS17 (ribosomal protein S17)
- SLC6A13 (solute carrier family 6 member 13)
- LINC00899 (long independently transcribed non-coding RNA 899)
- UBE2Q2P2 (UBE2Q2 pseudogene 2)
- USP20 (ubiquitin specific peptidase 20)
- FOXR1 (forkhead box R1)
- CDK11B (cyclin dependent kinase 11B)
- CDK11A (cyclin dependent kinase 11A)
- SLC35E2A (solute carrier family 35 member E2A (pseudogene))
- GSTT2B (glutathione S-transferase theta 2B)

Low copy number (147):
DUSP18, EEF1AKMT2, GNG7, STK32C, MARCHF8, OR2T2, PRR5L, PARP4, TGIF2LX, PSMD10, RIPPLY1, PRPS1, DNAAF6, RBM41, CPXCR1, XKRX, CSTF2, NOX1, GPRASP2, BEX5, NXF4, TCEAL6, TBC1D8B, PWWP3B, RADX,
TEX13B, TSC22D3, VSIG1, COL4A5, SRPX2, TMEM35A, TRMT2B, BTK, HNRNPH2, ARMCX1, TIMM8A, ARMCX4, RPL36A-HNRNPH2, CENPI, TAF7L, GLA, RPL36A, ARMCX2, ZMAT1, RAB40AL, ARMCX5, ARMCX5-GPRASP2, LINC00630, TMSB15A, GPRASP1,
GPRASP3, RNF128, KCNE5, NXT2, IRS4, COL4A6, CLDN2, MORC4, NAP1L3, SYTL4, TNMD, UBE2DNL, SH3BGRL, RAB40A, TCEAL3, TCEAL1, TCEAL4, ARMCX6, ARMCX3, TSPAN6, TCEAL2, TCEAL7, TCEAL5, TCEAL8, BEX4,
BEX2, TCEAL9, BEX3, ESX1, CAPN6, ATG4A, NUP62CL, FAM133A, PCDH19, ZNF711, POF1B, SATL1, POU3F4, MORF4L2-AS1, MORF4L2, TMEM31, DRP2, NXF5, BEX1, ITGB6, RTL9, CRIPTO3, GUCY2F, DCX, HMGN5,
LOC643486, ARL13A, CLTC, FAM199X, LOC286437, ZCCHC18, SLC25A53, TMSB15B, H2BW2, SNORD96B, AMMECR1, ACSL4, PTRH2, PABPC5, KLHL4, CYLC1, PLP1, NRK, GRK5, APOOL, HDX, GLRA4, RAB9B, HSF2BP, NXF3,
SERPINA7, MID2, CHRDL1, KIAA1958, TEX13A, MIR3978, NDUFAF2, CHM, PLXNA4, FAM86B3P, TMEM164, XRCC6P5, PAK3, BORA, MIR548AN, SACM1L, VMP1, STARD4-AS1, RPA4, RPS6KA6, NAA15, GRM5

Set: JHUEM7
A immortal human uterus-derived cell line cell that has the characteristics: Human uterus endometrial adenocarcinoma cell line. (Cell Line Ontology, CLO_0050876)
